Organism: Mus musculus (genes given as human orthologs)
Source: Harmonizome dataset MPO Gene-Phenotype Associations
Set type: phenotype
Association: gene-phenotype associations from phenotyping studies of knockout mice
Measurement: association by various assays depending on phenotype

Genes (22):
- A4GNT (alpha-1,4-N-acetylglucosaminyltransferase)
- ADAMTS12 (ADAM metallopeptidase with thrombospondin type 1 motif 12)
- AGTR2 (angiotensin II receptor type 2)
- CRHR2 (corticotropin releasing hormone receptor 2)
- DSTN (destrin, actin depolymerizing factor)
- FLT1 (fms related receptor tyrosine kinase 1)
- HPSE (heparanase)
- ITGB3 (integrin subunit beta 3)
- MB (myoglobin)
- MED1 (mediator complex subunit 1)
- MMP9 (matrix metallopeptidase 9)
- NOTCH1 (notch receptor 1)
- PARVA (parvin alpha)
- PLXND1 (plexin D1)
- RORA (RAR related orphan receptor A)
- S1PR2 (sphingosine-1-phosphate receptor 2)
- SERPINE1 (serpin family E member 1)
- SERPINF1 (serpin family F member 1)
- STARD13 (StAR related lipid transfer domain containing 13)
- TP53 (tumor protein p53)
- VASH1 (vasohibin 1)
- VHL (von Hippel-Lindau tumor suppressor)

Gene list: increased angiogenesis
enhanced process of blood vessel formation and the subsequent remodeling process; does not refer to the initial establishment of the vascular network (Mammalian Phenotype Ontology, MP_0005601)
Link: http://www.informatics.jax.org/searches/Phat.cgi?id=MP:0005601
